# anterior catecholaminergic tract

Organism: Danio rerio
Source: ZFIN single-gene phenotypes, by affected structure or process
Aspect: zebrafish anatomy

CNS white matter, an axonal tract between ventral diencephalon and ventral telencephalon.  At 3 d, the anterior catecholaminergic tract includes noradrenergic projections from the hindbrain and dopaminergic projections from ventral dopaminergic neurons. During later development, other catecholaminergic projections may also contribute to the anterior catecholaminergic tract.

Genes whose perturbation gives this phenotype (1):
- tfap2a (transcription factor AP-2 alpha): (decreased size) WT + MO3-tfap2a ZDB-PUB-091221-28

Identifier: ZFA:0005342
Parent terms: is a white matter
